microRNA set: RP1-179N16.6
Species: Homo sapiens
Database: miEAA, NPInter mature

microRNAs (4):
- hsa-miR-33b-3p
- hsa-miR-4676-3p
- hsa-miR-382-5p
- hsa-miR-33a-3p
